hsa-miR-330-5p
Homo sapiens, ENCORI (starBase), predicted sites supported by Argonaute CLIP-seq

Targets (1808):
A4GALT, AAGAB, AAK1, AASDHPPT, ABCA10, ABCC5, ABCD1, ABCD4, ABHD14B, ABHD2, ABI2, ABL1, ABLIM3, AC002310.4, AC004687.2, AC012184.2, AC012213.5, AC012254.2, AC013489.1, AC022384.1, AC025165.3, AC026954.2, AC067968.1, AC091167.2, AC093668.1,
AC105052.3, AC106886.5, AC132217.2, AC253536.7, ACADM, ACAP2, ACAP3, ACBD3, ACIN1, ACLY, ACOX1, ACSS2, ACTN4, ACVR1B, ACVR2B, ACVRL1, ADAM17, ADAM9, ADAP1, ADAR, ADD2, ADD3, ADGRL1, ADH5, ADM,
ADM2, AEBP2, AFAP1, AFF1, AFG3L2, AGAP3, AGO1, AGPAT5, AGPS, AHNAK, AHNAK2, AIF1L, AIRIM, AKAP12, AKT2, AL136295.4, AL138752.2, AL162417.1, AL590764.2, AL591806.2, ALAD, ALDH3A2, ALDH5A1, ALDH7A1, ALG8,
ALKBH5, ALPI, ALPL, ALX4, AMBRA1, AMD1, AMER2, AMOTL1, ANAPC16, ANGEL2, ANKFY1, ANKRD13B, ANKRD52, ANKS6, ANO6, ANP32E, ANXA6, AP000295.1, AP001931.2, AP3S2, AP5B1, APBB2, APCDD1, APEH, APH1A,
APH1B, APMAP, APOLD1, AQP1, AQP4, AR, ARB2A, ARC, ARCN1, AREL1, ARF1, ARF4, ARHGAP1, ARHGAP32, ARHGAP35, ARHGDIA, ARHGDIB, ARHGEF12, ARID3B, ARID5B, ARIH2, ARL4D, ARL5B, ARMCX2, ARMH3,
ARPC3, ARPC4, ARPC5L, ARPIN-AP3S2, ARSJ, ASB6, ASF1B, ASH1L, ASXL1, ASXL2, ATAD2, ATF7IP, ATG13, ATG14, ATG4B, ATIC, ATL3, ATP13A3, ATP1B1, ATP1B2, ATP2A2, ATP2B1, ATP2B2, ATP5F1D, ATP6V0E2,
ATP6V1A, ATP8B2, ATP9A, ATPAF1, ATPAF2, ATXN1, ATXN1L, ATXN2L, ATXN7, ATXN7L3B, AURKB, AXL, B3GNT9, B4GALT1, B4GALT4, BACE2, BACH2, BAHD1, BAK1, BANF1, BAZ2B, BBX, BCAT1, BCL11A, BCL2L11,
BCL2L13, BCL2L2, BCL9L, BCLAF1, BEND3, BET1L, BGN, BHLHE40, BICRAL, BIRC5, BLMH, BLOC1S5, BLOC1S6, BLTP2, BLTP3A, BPNT2, BRD3, BRD4, BRD8, BRPF1, BRPF3, BRWD1, BSDC1, BSN, BTBD10,
BTBD2, BTN2A1, BTN2A2, BTN3A2, BUD23, C10orf71, C1orf122, C1orf216, C1QTNF1, C1QTNF6, C2orf68, C3orf52, C4orf46, C5orf22, C6orf62, C6orf89, C8orf33, CA12, CABLES2, CACNA1E, CACNB1, CACUL1, CALR, CAMSAP2, CAND1,
CASK, CASP3, CAVIN1, CBL, CBLL1, CBX4, CBX5, CBX6, CC2D1A, CCDC117, CCDC15, CCDC47, CCDC80, CCDC85C, CCDC93, CCDC97, CCND1, CCND2, CCNF, CCNL1, CCNT1, CCS, CCT3, CD276, CD34,
CD44, CD47, CD59, CD81, CDC27, CDC42BPA, CDC42EP1, CDC42EP3, CDC42SE1, CDCA8, CDH5, CDK12, CDK16, CDK17, CDK18, CDK19, CDK4, CDS2, CDX2, CDYL2, CEBPA, CEBPD, CELF2, CENPO, CENPT,
CEP192, CEP85, CEP85L, CERCAM, CERK, CERS2, CERS6, CFLAR, CHAC1, CHL1, CHML, CHMP6, CHRAC1, CHST3, CHSY1, CIPC, CIT, CLASP1, CLASP2, CLCC1, CLCN5, CLDN4, CLDN5, CLDND1, CLIC4,
CLIP2, CLK2, CLK3, CLN6, CMYA5, CNBP, CNDP1, CNIH4, CNN1, CNNM1, CNNM4, CNOT6, CNOT7, CNOT8, CNP, CNPY3, CNTN2, COL12A1, COL27A1, COL4A1, COL5A3, COPA, COPS2, COPS7A, COPS7B,
COQ8B, CORO1B, CORO1C, COTL1, COX20, COX7A2L, CPLANE2, CPNE1, CPOX, CPTP, CRCP, CREB3L2, CREBBP, CRIM1, CRIPT, CRKL, CRTAP, CRTC3, CRY2, CSF1, CSF3, CSNK2A1, CSPG4, CSRP1, CSTB,
CSTPP1, CTBP1, CTDNEP1, CTDSP1, CTDSP2, CTNNA1, CTNNA2, CTNND1, CTNND2, CTNS, CTPS1, CTRC, CTSA, CTSD, CTSZ, CTTN, CTTNBP2NL, CUL5, CUX1, CXCL5, CYB561D1, CYB561D2, CYB5R3, CYTH1, DAD1,
DAG1, DBNDD1, DBNL, DCAF5, DCAF7, DCAF8, DCBLD1, DCBLD2, DDB1, DDI2, DDIT4, DDT, DDX11, DDX19A, DDX21, DENND11, DENND5B, DESI2, DET1, DFFA, DGCR2, DHCR24, DHFR, DIRAS1, DLG3,
DLGAP4, DLST, DMAP1, DMXL1, DNAAF10, DNAJB1, DNAJB12, DNAJB5, DNAJC11, DNASE2, DNM1, DNM2, DNMT1, DNMT3A, DOLPP1, DPF2, DPY19L4, DSG2, DST, DSTYK, DUSP4, DVL3, DYNLL1, DYNLRB1, DYRK2,
E2F1, E2F2, E2F7, EAF1, EBF1, EBPL, EDA, EEF1A2, EEF2, EFCAB14, EFNA1, EFNB1, EFNB2, EGLN2, EHD4, EIF1, EIF2B4, EIF2S3, EIF4A1, EIF4B, EIF4E2, EIF4EBP2, EIF4G1, EIF4H, EIF5,
ELAC2, ELAVL1, ELK4, ELL, ELOF1, ELOVL1, ELOVL2, ELOVL4, ELP5, ELP6, EMC8, EMD, EMP1, EMP2, ENG, ENOPH1, ENPP1, ENTPD6, ENTPD7, EPAS1, EPB41, EPB41L1, EPB41L3, EPHB3, EPHB4,
EPN1, EPS15, ERBB2, ERBB3, ERBIN, ERC1, ERG28, ERGIC1, ERO1A, ERRFI1, ESAM, ESPL1, ESRRA, ETNK2, ETS1, EVC2, EXOSC2, EXTL3, EZH1, F11R, FAAP100, FADS1, FAF2, FAIM2, FAM107A,
FAM107B, FAM135A, FAM168A, FAM219A, FAM219B, FAM234A, FAM234B, FAM53C, FANCC, FASTKD4, FBN1, FBXL18, FBXL20, FBXO10, FBXO16, FBXO21, FBXO28, FBXO32, FBXO41, FBXW4, FCHO2, FEM1B, FGF2, FGFR1, FGFR2,
FGFR4, FHOD1, FIGN, FKBP14, FKBP8, FKTN, FLOT2, FNDC3A, FNTB, FOXK1, FOXN3, FOXO3, FOXP4, FOXRED2, FRAT2, FRMD4A, FRMD5, FRS2, FRYL, FSCN1, FSTL1, FURIN, FUT1, FUT9, FXYD5,
FYN, FZD1, FZD4, FZD5, FZD6, G6PD, GAA, GAB1, GABARAPL1, GALNT10, GALNT17, GALNT4, GAN, GANAB, GATA2, GATA4, GATAD1, GBA2, GCLC, GDAP2, GDE1, GDF11, GDNF, GFOD2, GFPT1,
GFRA1, GGA3, GGT7, GHITM, GIGYF1, GIGYF2, GIT1, GK5, GLOD4, GLRX3, GLTP, GLUD1, GLYR1, GM2A, GNAI3, GNAO1, GNB1, GNG12, GNG7, GNPNAT1, GOLGA3, GOLGA7, GOLM1, GOLPH3, GOSR2,
GOT1, GPAT3, GPATCH2L, GPATCH8, GPC1, GPD2, GPI, GPR107, GPR153, GPR176, GPRC5A, GRHL2, GRIN2A, GRIN3A, GRK3, GRPEL2, GRWD1, GSK3B, GSPT2, GTF2H1, GTF3C1, GTF3C6, GTPBP1, GTPBP2, GUCD1,
GYG1, GYS1, H6PD, HABP4, HACD2, HACD3, HAPSTR1, HBEGF, HDAC7, HDHD2, HDLBP, HECA, HECTD4, HEG1, HELZ, HHIP, HIC1, HIF1AN, HIP1, HIPK2, HLA-C, HMG20A, HMGA2, HMGCR, HMGXB4,
HNF4A, HNRNPA2B1, HNRNPAB, HNRNPH2, HNRNPM, HNRNPU, HNRNPUL1, HNRNPUL2, HOMEZ, HOXC10, HOXC11, HRH2, HS3ST1, HS6ST1, HSDL1, HTT, HYAL2, HYCC2, HYOU1, IBA57, ICAM1, ICMT, ICOSLG, ID1, ID3,
IDH1, IFITM2, IFNAR1, IFNAR2, IGF1R, IGF2, IGF2BP1, IGF2R, IGFBP4, IGHMBP2, IL1B, IL1R1, IL2RG, ILF3, ILRUN, IMPACT, INF2, INHBE, INPP5E, INPP5K, INTS4, IP6K2, IPO4, IPO9, IQSEC2,
IQSEC3, IRF8, IRGQ, IST1, ITGA10, ITGA2, ITGA5, ITGA6, ITGB3, ITGB5, ITGB8, ITM2C, ITPRIPL2, ITSN1, IZUMO4, JADE1, JADE3, JAG2, JAKMIP1, JCAD, JMJD1C, JOSD1, JPH1, JPT2, JUP,
KAT6A, KATNAL1, KCNC4, KCNH2, KCNJ8, KCNK1, KCNMA1, KCTD10, KCTD12, KDM2A, KDM3A, KDM3B, KDM5A, KDM5C, KHNYN, KHSRP, KIAA0040, KIAA0232, KIAA0319L, KIAA1671, KIAA2013, KIF1A, KIF21A, KIF23, KIF24,
KIF2C, KIF3B, KIZ, KLC2, KLF11, KLF2, KLF3, KLHL15, KLHL21, KLHL23, KLHL24, KLHL25, KLHL28, KMT2A, KMT2C, KPNA3, KPNA6, KPNB1, KRAS, KRT8, KSR2, LAMC1, LAMP1, LARP1, LARP4,
LARS2, LASP1, LCLAT1, LCOR, LDLR, LDOC1, LEMD2, LIFR, LIMD1, LIMK1, LIN28B, LIN52, LIN7C, LITAF, LMAN2L, LMBR1, LMF2, LMNB2, LMO4, LNPEP, LNX2, LPIN2, LPP, LRCH4, LRP6,
LRRC58, LRRC59, LRRC8A, LRRTM3, LSM12, LTBP3, LUZP1, LY6K, LZTS2, LZTS3, MACF1, MACO1, MAFG, MAFK, MAGT1, MAL2, MAML2, MAN1A1, MAN2A2, MAP1A, MAP1B, MAP2K1, MAP3K11, MAP3K14, MAP3K3,
MAP4, MAP4K4, MAP4K5, MAP7D1, MAPK1, MAPK14, MAPK1IP1L, MAPK8, MAPKAPK2, MARF1, MARK2, MARVELD1, MAST4, MAT2A, MAVS, MAZ, MBP, MCC, MCM3, MCM5, MCTP2, MECP2, MED13, MED13L, MED15,
MED22, MED28, MED4, MEF2D, MET, METAP1, METTL13, METTL16, METTL9, MEX3A, MEX3C, MEX3D, MGAT4A, MGLL, MGME1, MIB1, MID1, MIDEAS, MIDN, MIEF1, MIEF2, MIGA1, MIGA2, MKLN1, MKS1,
MLEC, MLLT1, MLLT11, MLLT6, MMP1, MMP15, MMP16, MMS19, MMS22L, MOGS, MPEG1, MPZL1, MRFAP1, MRI1, MROH7-TTC4, MRPL3, MRPS25, MRPS27, MRS2, MSANTD4, MSI2, MSN, MTCH1, MTCL2, MTERF4,
MTFR1, MTG2, MTHFR, MTMR9, MTPN, MTRR, MTSS2, MTURN, MTUS1, MXRA5, MXRA7, MYCT1, MYH9, MYL6, MYL9, MYLIP, MYLK, MYO1C, MYO1D, MYO5A, MYO9A, MYOF, N4BP2L1, NAA40, NACC1,
NAGA, NARF, NAT9, NAV1, NAV2, NCALD, NCAM1, NCAPD2, NCEH1, NCKAP5L, NCKIPSD, NCOA3, NCOR2, NCR3LG1, NDC1, NDE1, NDN, NDRG4, NDST1, NDUFA2, NDUFAB1, NECAB3, NECTIN1, NECTIN2, NECTIN4,
NEDD8, NELFA, NEMP1, NES, NEURL4, NF2, NFAT5, NFATC3, NFIA, NFIB, NFIC, NFIX, NFYC, NGRN, NHERF2, NHSL1, NIF3L1, NIPSNAP1, NKAPD1, NKIRAS2, NLE1, NLGN2, NLK, NME4, NNAT,
NOB1, NOL4L, NOLC1, NOM1, NONO, NOP16, NOTCH1, NOTCH2, NOVA1, NOVA2, NPEPPS, NPTX1, NR2F6, NR4A1, NR4A2, NR5A2, NR6A1, NRARP, NRAS, NRBF2, NRBP1, NRBP2, NREP, NRP1, NRP2,
NSD1, NSL1, NSUN2, NT5DC3, NTN1, NTRK2, NTRK3, NUCB1, NUDCD3, NUDT16, NUMB, NUP188, NUP210, NUP50, NUP98, NUS1, NXF1, NXN, OAS3, OCRL, ODR4, OLFM1, OLFML2A, OLR1, ONECUT2,
ONECUT3, ORC2, ORMDL3, OSMR, OTUD1, OTUD3, OTUD5, OTUD7B, OXA1L, OXR1, OXSR1, P2RX5-TAX1BP3, PACS1, PADI2, PAFAH1B1, PAFAH1B2, PAK1, PALM, PALM2AKAP2, PALS1, PANK2, PANK3, PANX1, PAQR3, PARD3B,
PBRM1, PBX3, PCBP2, PCDH1, PCDHGA1, PCDHGA10, PCDHGA11, PCDHGA12, PCDHGA2, PCDHGA3, PCDHGA4, PCDHGA5, PCDHGA6, PCDHGA7, PCDHGA8, PCDHGA9, PCDHGB1, PCDHGB2, PCDHGB3, PCDHGB4, PCDHGB5, PCDHGB6, PCDHGB7, PCDHGC3, PCDHGC4,
PCDHGC5, PCGF3, PCNP, PCNT, PCNX1, PCNX3, PCSK2, PCSK9, PDCD4, PDCD7, PDE3A, PDE4D, PDGFA, PDGFC, PDGFRA, PDK1, PDK3, PDPK1, PDXK, PDXP, PEA15, PEAK1, PEG10, PERP, PEX14,
PEX26, PGAP6, PGK1, PGP, PGS1, PHETA1, PHF19, PHF5A, PHLDB1, PHLPP1, PHTF1, PI15, PIM3, PINX1, PIP4K2A, PIP4P1, PIP5K1C, PISD, PITHD1, PKD1, PKM, PLA2G15, PLAG1, PLAT, PLCL2,
PLD6, PLEC, PLEKHA5, PLEKHB2, PLEKHG1, PLEKHG3, PLEKHH1, PLK2, PLOD1, PLPP3, PLS3, PLXNA1, PLXNA2, PLXNB2, PLXND1, PML, PMM2, PMVK, PNMA2, PNPLA6, POC1B-GALNT4, PODXL, POFUT1, POFUT2, POLDIP3,
POLH, POLR1A, POLR2G, POLR2J3, POLR2M, POLR3F, POLR3H, POP7, POPDC1, PPARA, PPDPF, PPFIA2, PPFIBP1, PPIF, PPIL1, PPM1F, PPME1, PPP1R12B, PPP1R12C, PPP1R8, PPP2R1A, PPP2R2C, PPP2R5A, PPP2R5E, PPP3CA,
PPP4R1, PPP5C, PPP6R3, PPRC1, PRDX6, PREX1, PRICKLE2, PRKAA1, PRKAB2, PRKAR1A, PRKCD, PRKCE, PRLR, PRMT2IP, PRMT5, PRMT6, PRP4K, PRR14L, PRRC1, PRUNE1, PRX, PSD3, PSME3, PSME4, PTBP1,
PTBP2, PTCD3, PTCH1, PTGS1, PTK2, PTMS, PTPN11, PTPN14, PTPN18, PTPRA, PTPRD, PTTG1IP, PUM1, PURB, PUS1, PVR, PXDN, PYGB, PYGO2, QSOX1, QSOX2, RAB14, RAB21, RAB31, RAB36,
RAB3B, RAB3GAP1, RAB4B-EGLN2, RAB5B, RAB6B, RAB8B, RABEP1, RABL3, RAC2, RAD54L2, RAF1, RAI1, RAI14, RALB, RALGAPA1, RALGAPB, RALGDS, RALGPS2, RALY, RANBP10, RAP1B, RAP1GAP2, RAPGEF1, RAPGEF5, RARA,
RARG, RASA1, RASAL2, RASD2, RASL10B, RBFOX1, RBFOX2, RBM19, RBM25, RBM3, RBM33, RBM47, RBM5, RC3H1, RCC1, RCE1, RCOR1, RDH10, RDH11, RELA, RELL1, REPS2, REST, RETSAT, REXO1,
RFC1, RFWD3, RGL3, RGMB, RGP1, RGS16, RGS3, RGS4, RHBDF1, RHOA, RHOC, RHOT1, RHOU, RIMS4, RMND5A, RNASEH2B, RND3, RNF111, RNF114, RNF185, RNF187, RNF26, RO60, RPH3A, RPL23A,
RPL28, RPL36A-HNRNPH2, RPS6KA1, RPS6KA3, RPS6KB2, RPTOR, RRBP1, RREB1, RSL1D1, RTF2, RTL10, RTL8A, RTL8B, RUBCN, RUNX3, RUSF1, RXRA, RYBP, S100B, S100PBP, S1PR3, SACK1H, SAMD4A, SAMD4B, SAPCD2,
SAR1B, SART3, SATB2, SBDS, SBF1, SBK1, SBNO1, SCAF11, SCAMP2, SCARA3, SCARF1, SCD, SCNN1A, SCRN1, SCRT2, SDC3, SDC4, SDE2, SEC11A, SEC14L1, SEC16A, SEC22C, SEC62, SELENOI, SELENOT,
SEMA4B, SEMA4D, SEMA6C, SENP2, SEPTIN4, SEPTIN8, SERBP1, SERPINE1, SERTAD2, SETBP1, SETD1B, SETD2, SETD5, SEZ6, SEZ6L, SF1, SF3B3, SFXN4, SFXN5, SGK2, SGPL1, SH2B3, SH2D3C, SH3BGRL3, SH3BP4,
SH3PXD2A, SH3RF3, SHANK3, SHC1, SHISA5, SIAH2, SIK2, SIN3B, SIPA1L3, SIRPA, SIRT1, SKI, SLAIN1, SLC11A2, SLC12A2, SLC16A3, SLC17A5, SLC19A2, SLC1A2, SLC1A4, SLC1A5, SLC20A1, SLC20A2, SLC22A17, SLC23A2,
SLC25A23, SLC25A25, SLC25A32, SLC25A4, SLC25A44, SLC27A4, SLC29A2, SLC29A3, SLC30A9, SLC31A1, SLC35E2B, SLC35F2, SLC35H1, SLC36A1, SLC37A1, SLC38A1, SLC38A12, SLC38A2, SLC38A7, SLC39A13, SLC41A1, SLC44A1, SLC46A1, SLC5A3, SLC67A2,
SLC7A1, SLC7A11, SLC7A2, SLC7A5, SLC7A6, SLC7A6OS, SLC8A1, SLC9A1, SLIT2, SMAD5, SMAD6, SMARCA4, SMARCC1, SMG7, SMG9, SMIM14, SMO, SMPD3, SMPD4, SMURF1, SMURF2, SMYD4, SMYD5, SND1, SNED1,
SNRPA, SNRPN, SNURF, SNW1, SNX13, SNX19, SNX5, SOBP, SOCS4, SOD3, SORT1, SOX11, SOX7, SP1, SPAG9, SPATA13, SPECC1L, SPECC1L-ADORA2A, SPEN, SPOCD1, SPOCK1, SPPL2B, SPRY2, SPRY4, SPTBN1,
SPTLC1, SPTLC2, SRCAP, SREBF1, SREBF2, SRPK2, SRPRA, SRSF2, SRSF5, SRSF6, SS18L1, SSH2, SSR1, ST3GAL4, ST6GAL1, STARD7, STAT5B, STAU1, STC1, STC2, STEAP2, STEAP3, STIM1, STIM2, STK10,
STK35, STK39, STK4, STK40, STMN3, STOM, STRAP, STRN, STX17, STX1B, STX3, STX4, STX6, STXBP5L, SUDS3, SUN1, SUN2, SUPT4H1, SURF6, SV2B, SYDE1, SYNGR1, SYNJ1, SYNPO2L, SYP,
SYS1, SYT4, SYT5, SYVN1, TAB1, TACC1, TACC2, TAF4, TAGLN2, TANC2, TAOK1, TARS1, TARS2, TATDN2, TAX1BP3, TBC1D13, TBC1D14, TBC1D16, TBC1D20, TBC1D24, TBL1XR1, TBL2, TBX2, TCAP, TCEAL8,
TCEANC2, TCF4, TEAD1, TECPR2, TEF, TENM3, TENT5A, TES, TET2, TET3, TEX261, TFF1, TGFBI, TGFBR3, TGIF2, TGOLN2, THEM6, THSD4, THY1, TIMM17B, TIMMDC1, TIMP2, TIPIN, TKFC, TLE3,
TLN1, TM9SF4, TMBIM1, TMBIM6, TMCC2, TMED8, TMEM106C, TMEM127, TMEM167A, TMEM178B, TMEM184B, TMEM245, TMEM248, TMEM25, TMEM41B, TMEM43, TMEM50B, TMEM60, TMEM70, TMEM87B, TMF1, TMPPE, TMTC2, TMX4, TNFAIP1,
TNFAIP2, TNFAIP3, TNFRSF10D, TNNT2, TNRC6B, TNRC6C, TNS1, TNS2, TOM1L2, TOMM20, TOMM22, TOMM40L, TOMM5, TOP3A, TOR1AIP2, TOR3A, TP53BP2, TPGS2, TPM4, TPRA1, TRAFD1, TRAM2, TRAPPC1, TRAPPC14, TRDMT1,
TRIB1, TRIM25, TRIOBP, TRIP10, TRIP11, TRPC4AP, TSEN54, TSFM, TSPAN14, TSPYL4, TTBK2, TTC4, TTF1, TTYH3, TUB, TUFT1, TULP4, TVP23B, TWSG1, TXNL1, TXNL4B, TYW3, UBAC1, UBE2J2, UBE2L3,
UBE2L6, UBE2O, UBE2R2, UBE4A, UBFD1, UBL4A, UBN2, UBQLN4, UBTF, UBXN2A, UBXN2B, UBXN4, ULK3, UMPS, UNC119B, UNC13A, UNC5B, UPK3BL1, UPK3BL2, UQCR10, UQCR11, UQCRC2, URB1, URM1, USB1,
USP11, USP14, USP22, USP48, USP53, USP9X, UTP6, VAMP2, VAMP3, VASH1, VAT1, VCL, VDAC1, VGLL4, VLDLR, VPS13D, VPS36, VPS37B, VPS37C, WASF2, WBP2, WBP4, WDFY1, WDR1, WDR17,
WDR19, WDR36, WDR45B, WDR7, WDR73, WDR82, WNK1, WNT5A, WNT9A, XBP1, XPO4, XPO7, XRCC5, XRRA1, YDJC, YIPF6, YKT6, YPEL5, YTHDF3, YY1, Z83844.1, Z83844.2, ZBED4, ZBTB10, ZBTB34,
ZBTB43, ZBTB46, ZBTB5, ZBTB7A, ZBTB7B, ZC3H10, ZC3H12C, ZC3H7B, ZC3HAV1L, ZCCHC14, ZCCHC24, ZCCHC3, ZDHHC18, ZDHHC20, ZDHHC21, ZDHHC7, ZDHHC8, ZDHHC9, ZER1, ZFAND3, ZFAND5, ZFHX3, ZFP36L1, ZFX, ZFYVE26,
ZIC5, ZKSCAN1, ZKSCAN8, ZMIZ1, ZMYM4, ZMYND11, ZNF106, ZNF12, ZNF134, ZNF140, ZNF180, ZNF211, ZNF24, ZNF257, ZNF263, ZNF264, ZNF268, ZNF274, ZNF275, ZNF280C, ZNF284, ZNF3, ZNF322, ZNF35, ZNF362,
ZNF37A, ZNF394, ZNF395, ZNF398, ZNF445, ZNF451, ZNF512B, ZNF589, ZNF594, ZNF598, ZNF618, ZNF621, ZNF627, ZNF646, ZNF652, ZNF655, ZNF704, ZNF714, ZNF721, ZNF768, ZNF783, ZNF791, ZNF839, ZNF92, ZNHIT1,
ZNRF2, ZRANB1, ZSCAN2, ZSCAN25, ZSWIM4, ZSWIM6, ZYG11B, ZZEF1
